Organism: Homo sapiens
Source: Enrichr library Rare Diseases AutoRIF ARCHS4 Predictions
Set type: genes associated with a disease
Resource: https://amp.pharm.mssm.edu/geneshot/

Genes (200):
A2ML1, AADACL2, ABCA12, ADGRF4, AHNAK2, ALDH3B2, ALOX12B, ALOXE3, ALS2CL, ANXA8, ANXA8L1, AQP3, ASPRV1, BICDL2, BPIFC, C1orf116, CALML3, CALML5, CAPNS2, CARD18, CASP14, CAST, CBLC, CDC42BPG, CDH3,
CDSN, CERS3, CLCA2, CLDN1, CLTB, CNFN, CNOT12, COL17A1, CRCT1, CRYBG2, CSTA, CTC-518B2.8, CWH43, DEFB4A, DEFB4B, DMKN, DSC1, DSC2, DSC3, DSG1, DSG3, DSP, DUOX1, DUOXA1, EHF,
EPN3, EPS8L1, EVPL, FAM25A, FAT2, FERMT1, FGFBP1, FLG, FLG2, FOXN1, FXYD3, GJB2, GJB3, GJB4, GJB5, GJB6, GLTP, GPR87, GRHL1, GRHL3, HR, IFFO2, IL20RB, IL36G, IL36RN,
IL37, IRF6, ITPKC, IVL, JUP, KCNK7, KCTD11, KLF5, KLK10, KLK13, KLK5, KLK7, KLK8, KPLCE, KPRP, KRT1, KRT10, KRT14, KRT15, KRT16, KRT16P3, KRT17, KRT2, KRT5, KRT6A,
KRT6B, KRT6C, KRT75, KRT77, KRTDAP, LAD1, LAMA3, LAMB3, LAMC2, LCE1A, LCE1B, LCE1C, LCE1E, LCE1F, LCE2A, LCE2B, LCE2C, LCE2D, LCE3D, LCE3E, LCE6A, LGALS7, LGALS7B, LORICRIN, LY6D,
LY6G6C, LYPD3, MICALL1, NCCRP1, NDRG1, NECTIN1, NECTIN4, NIPAL4, PERP, PGLYRP3, PGLYRP4, PI3, PKP1, PKP3, PLA2G2F, PLA2G4E, PLA2G4F, PLCH2, PNLIPRP3, POF1B, PPL, PPP1R13L, PROM2, PRSS22, PSAPL1,
PTHLH, RAB25, RHCG, RIPK4, RNASE7, RNF39, RP1-20N18.10, S100A14, S100A7, S100A7A, SACK1B, SACK1C, SACK1G, SACK1H, SBSN, SCEL, SDC1, SDR9C7, SERINC2, SERPINA12, SERPINB12, SERPINB13, SERPINB4, SERPINB5, SFN,
SLC10A6, SLURP1, SPINK5, SPINT1, SPRR1A, SPRR1B, SPRR2A, SPRR2B, SPRR2D, SPRR2E, SPRR2F, SPRR2G, SULT2B1, TACSTD2, TGM1, TGM3, TMBIM1, TMEM79, TMPRSS11D, TMPRSS13, TNS4, TP63, TRIM29, WFDC5, ZNF750

Set: Tylosis
